Phenotype: abnormal otoacoustic response
Species: Mus musculus
Database: Mouse Genome Informatics, Mammalian Phenotype annotations of single-gene genotypes
Description: anomaly in the acoustic energy produced by the cochlea in the presence or absence of sound stimulation
Identifier: MP:0006336
Synonyms: abnormal otoacoustic emissions
Parent terms: is a abnormal hearing physiology
Child terms with annotated genes: abnormal distortion product otoacoustic emission (83)

Genes whose perturbation gives this phenotype (5):
- Ceacam16 (CEA cell adhesion molecule 16): Ceacam16<tm1(KOMP)Wtsi>/Ceacam16<tm1(KOMP)Wtsi> PMID:25080593
- Dnajc5 (DnaJ heat shock protein family (Hsp40) member C5): Dnajc5<tm1Sud>/Dnajc5<tm1Sud> PMID:16477021
- Slc26a5 (solute carrier family 26, member 5): Slc26a5<tm1Jnz>/Slc26a5<tm1Jnz> PMID:20142329
- Srrm4 (serine/arginine repetitive matrix 4): Srrm4<bv>/Srrm4<bv> PMID:4067076
- Tecta (tectorin alpha): Tecta<tm1.1Ogha>/Tecta<+> PMID:20142329; Tecta<tm1.1Ogha>/Tecta<tm1.1Ogha> PMID:20142329

Further genes annotated to more specific terms (79):
- Adgrv1 (adhesion G protein-coupled receptor V1)
- Alg10 (ALG10 alpha-1,2-glucosyltransferase)
- Atoh1 (atonal bHLH transcription factor 1)
- Atp2b2 (ATPase, Ca++ transporting, plasma membrane 2)
- Baiap2l2 (BAI1-associated protein 2-like 2)
- Cachd1 (cache domain containing 1)
- Cacna1d (calcium channel, voltage-dependent, L type, alpha 1D subunit)
- Casp3 (caspase 3)
- Cdc14a (CDC14 cell division cycle 14A)
- Cdh23 (cadherin related 23 (otocadherin))
- Cdkn2d (cyclin dependent kinase inhibitor 2D)
- Cep78 (centrosomal protein 78)
- Chd7 (chromodomain helicase DNA binding protein 7)
- Chrna10 (cholinergic receptor, nicotinic, alpha polypeptide 10)
- Chrna9 (cholinergic receptor, nicotinic, alpha polypeptide 9)
- Cib2 (calcium and integrin binding family member 2)
- Cldn11 (claudin 11)
- Clrn1 (clarin 1)
- Clrn2 (clarin 2)
- Cobl (cordon-bleu WH2 repeat)
- Coch (cochlin)
- Elmod3 (ELMO/CED-12 domain containing 3)
- Eps8l2 (EPS8-like 2)
- Ercc1 (excision repair cross-complementing rodent repair deficiency, complementation group 1)
- Ercc6 (excision repair cross-complementing rodent repair deficiency, complementation group 6)
- Ercc8 (excision repaiross-complementing rodent repair deficiency, complementation group 8)
- Eya4 (EYA transcriptional coactivator and phosphatase 4)
- Fscn2 (fascin actin-bundling protein 2)
- Gabra5 (gamma-aminobutyric acid type A receptor subunit alpha 5)
- Gabrb2 (gamma-aminobutyric acid type A receptor subunit beta 2)
- Gabrb3 (GABRB3, gamma-aminobutyric acid type A receptor subunit beta 3)
- Gas2 (growth arrest specific 2)
- Gata3 (GATA binding protein 3)
- Grid1 (glutamate receptor, ionotropic, delta 1)
- Grxcr2 (glutaredoxin, cysteine rich 2)
- Hgf (hepatocyte growth factor)
- Ildr1 (immunoglobulin-like domain containing receptor 1)
- Kcnma1 (potassium large conductance calcium-activated channel, subfamily M, alpha member 1)
- Kcnq1 (potassium voltage-gated channel, subfamily Q, member 1)
- Kcnq4 (potassium voltage-gated channel, subfamily Q, member 4)
- Lmna (lamin A)
- Loxhd1 (lipoxygenase homology domains 1)
- Lrig1 (leucine-rich repeats and immunoglobulin-like domains 1)
- Marveld2 (MARVEL (membrane-associating) domain containing 2)
- Mkks (McKusick-Kaufman syndrome)
- Myo15a (myosin XVA)
- Myo7a (myosin VIIA)
- Ntrk2 (neurotrophic tyrosine kinase, receptor, type 2)
- Ocm (oncomodulin)
- Osbpl2 (oxysterol binding protein-like 2)
- Pcdh15 (protocadherin 15)
- Pdzd7 (PDZ domain containing 7)
- Pknox2 (Pbx/knotted 1 homeobox 2)
- Pou1f1 (POU domain, class 1, transcription factor 1)
- Psap (prosaposin)
- Ripor2 (RHO family interacting cell polarization regulator 2)
- Ror1 (receptor tyrosine kinase-like orphan receptor 1)
- Rpl38 (ribosomal protein L38)
- S1pr2 (sphingosine-1-phosphate receptor 2)
- Scarb2 (scavenger receptor class B, member 2)
- Slc19a2 (solute carrier family 19 (thiamine transporter), member 2)
- Smpx (small muscle protein, X-linked)
- Sobp (sine oculis binding protein)
- Strc (stereocilin)
- Tectb (tectorin beta)
- Thrb (thyroid hormone receptor beta)
- Tmem63b (transmembrane protein 63b)
- Tmprss3 (transmembrane protease, serine 3)
- Tmtc4 (transmembrane and tetratricopeptide repeat containing 4)
- Tnfrsf11b (tumor necrosis factor receptor superfamily, member 11b (osteoprotegerin))
- Tomt (transmembrane O-methyltransferase)
- Tshr (thyroid stimulating hormone receptor)
- Ucn (urocortin)
- Ush1g (USH1 protein network component sans)
- Ush2a (usherin)
- Usp53 (ubiquitin specific peptidase 53)
- Wbp2 (WW domain binding protein 2)
- Wfs1 (wolframin ER transmembrane glycoprotein)
- Whrn (whirlin)
